Organism: Homo sapiens
Source: GenCC gene-disease validity submissions

Genes (1):
- SF3B4 (splicing factor 3b subunit 4): definitive (autosomal dominant, Ambry Genetics); strong (autosomal dominant, Labcorp Genetics (formerly Invitae)) PMID:3262786 PMID:22541558; supportive (autosomal dominant, Orphanet) PMID:22541558; strong (autosomal dominant, PanelApp Australia) PMID:22541558 PMID:23568615; 1 more

Disease: Nager acrofacial dysostosis
Identifier: MONDO:0007943
